PMC3025384__F2
Homo sapiens, Harmonizome dataset PFOCR Pathway Figure Associations 2023

JAK/STAT3 signaling pathway transmits information from cytokine/chemical signals outside the cell, through the cell membrane, and into the gene promoters on the DNA in the cell nucleus, which causes DNA transcription and activity in the cell (Pathway Figure Optical Character Recognition, )

Study: PMC3025384
Link: https://pfocr.wikipathways.org/figures/PMC3025384__F2.html
Set type: pathway

Genes (7):
- TRAF6 (TNF receptor associated factor 6)
- STAT3 (signal transducer and activator of transcription 3)
- MTOR (mechanistic target of rapamycin kinase)
- SMAD7 (SMAD family member 7)
- TLR4 (toll like receptor 4)
- MYD88 (MYD88 innate immune signal transduction adaptor)
- NLK (nemo like kinase)
